negative regulation of lysosome organization
Homo sapiens, Gene Ontology annotations

Any process that stops, prevents or reduces the frequency, rate or extent of lysosome organization.

Identifier: GO:1905672
Synonyms: down regulation of lysosome organisation; down regulation of lysosome organization; down-regulation of lysosome organisation; down-regulation of lysosome organization; downregulation of lysosome organisation; downregulation of lysosome organization
Parent terms: is a negative regulation of organelle organization; is a regulation of lysosome organization
Regulates: negatively regulates lysosome organization
Aspect: biological process
Evidence codes: IDA direct assay; IEA electronic annotation

Genes annotated directly (4):
- BECN1 (beclin 1): involved in, IEA
- MTOR (mechanistic target of rapamycin kinase): involved in, IDA PMID:24448649; IDA PMID:32612235
- FLCN (folliculin): involved in, IDA PMID:34597140; IDA PMID:37079666; IDA PMID:39423796
- FNIP1 (folliculin interacting protein 1): involved in, IDA PMID:37079666
